protein-interaction-mapping
Homo sapiens, Harmonizome dataset Phosphosite Textmining Biological Term Annotations

Set type: biological term
Association: protein-biological term associations by occurrence of biological term in abstracts of publications describing phosphosite on protein
Measurement: association by text-mining

Genes (109):
- CAPZA1 (capping actin protein of muscle Z-line subunit alpha 1)
- SRC (SRC proto-oncogene, non-receptor tyrosine kinase)
- DYNLRB1 (dynein light chain roadblock-type 1)
- AGAP2 (ArfGAP with GTPase domain, ankyrin repeat and PH domain 2)
- PLD2 (phospholipase D2)
- CD247 (CD247 molecule)
- NCOA3 (nuclear receptor coactivator 3)
- H3C1 (H3 clustered histone 1)
- AKT1 (AKT serine/threonine kinase 1)
- HDAC9 (histone deacetylase 9)
- SYNJ2 (synaptojanin 2)
- GRIN2B (glutamate ionotropic receptor NMDA type subunit 2B)
- PDE4D (phosphodiesterase 4D)
- STING1 (stimulator of interferon response cGAMP interactor 1)
- CD36 (CD36 molecule (CD36 blood group))
- CYBA (cytochrome b-245 alpha chain)
- GSK3A (glycogen synthase kinase 3 alpha)
- FADD (Fas associated via death domain)
- GSK3B (glycogen synthase kinase 3 beta)
- L1CAM (L1 cell adhesion molecule)
- SNX18 (sorting nexin 18)
- EIF4G1 (eukaryotic translation initiation factor 4 gamma 1)
- CXCR4 (C-X-C motif chemokine receptor 4)
- RMDN3 (regulator of microtubule dynamics 3)
- PRKCZ (protein kinase C zeta)
- POLR2A (RNA polymerase II subunit A)
- APP (amyloid beta precursor protein)
- SPRY2 (sprouty RTK signaling antagonist 2)
- LY6G6F (lymphocyte antigen 6 family member G6F)
- TAL1 (TAL bHLH transcription factor 1, erythroid differentiation factor)
- ASAP1 (ArfGAP with SH3 domain, ankyrin repeat and PH domain 1)
- LCK (LCK proto-oncogene, Src family tyrosine kinase)
- PPP2R5D (protein phosphatase 2 regulatory subunit B'delta)
- PIN1 (peptidylprolyl cis/trans isomerase, NIMA-interacting 1)
- RELA (RELA proto-oncogene, NF-kB subunit)
- EDC3 (enhancer of mRNA decapping 3)
- MPIG6B (megakaryocyte and platelet inhibitory receptor G6b)
- NPHS1 (NPHS1 adhesion molecule, nephrin)
- PIK3R2 (phosphoinositide-3-kinase regulatory subunit 2)
- FLNA (filamin A)
- ESR1 (estrogen receptor 1)
- PDCD10 (programmed cell death 10)
- IRF8 (interferon regulatory factor 8)
- NDRG1 (N-myc downstream regulated 1)
- CPAP (centrosome assembly and centriole elongation protein)
- FOXO1 (forkhead box O1)
- INSR (insulin receptor)
- MAPK3 (mitogen-activated protein kinase 3)
- FLI1 (Fli-1 proto-oncogene, ETS transcription factor)
- TP53 (tumor protein p53)
- HTT (huntingtin)
- HDAC5 (histone deacetylase 5)
- DLG4 (discs large MAGUK scaffold protein 4)
- EXO1 (exonuclease 1)
- PARD6A (par-6 family cell polarity regulator alpha)
- CHRM4 (cholinergic receptor muscarinic 4)
- MAPK1 (mitogen-activated protein kinase 1)
- FXYD1 (FXYD domain containing ion transport regulator 1)
- RPS6KA3 (ribosomal protein S6 kinase A3)
- PHKB (phosphorylase kinase regulatory subunit beta)
- PIK3CG (phosphatidylinositol-4,5-bisphosphate 3-kinase catalytic subunit gamma)
- DOK1 (docking protein 1)
- TPT1 (tumor protein, translationally-controlled 1)
- NCF1 (neutrophil cytosolic factor 1)
- MAP3K5 (mitogen-activated protein kinase kinase kinase 5)
- HDAC4 (histone deacetylase 4)
- HSPB1 (heat shock protein family B (small) member 1)
- TTC3 (tetratricopeptide repeat domain 3)
- IGFBP1 (insulin like growth factor binding protein 1)
- RANGAP1 (Ran GTPase activating protein 1)
- AFF1 (ALF transcription elongation factor 1)
- TAF7 (TATA-box binding protein associated factor 7)
- GRIA4 (glutamate ionotropic receptor AMPA type subunit 4)
- JUN (Jun proto-oncogene, AP-1 transcription factor subunit)
- MDM2 (MDM2 proto-oncogene)
- MAPK8 (mitogen-activated protein kinase 8)
- SCN8A (sodium voltage-gated channel alpha subunit 8)
- LRP1 (LDL receptor related protein 1)
- PTK2 (protein tyrosine kinase 2)
- FOS (Fos proto-oncogene, AP-1 transcription factor subunit)
- RET (ret proto-oncogene)
- EEF1A1 (eukaryotic translation elongation factor 1 alpha 1)
- MAPK14 (mitogen-activated protein kinase 14)
- ATIC (5-aminoimidazole-4-carboxamide ribonucleotide formyltransferase/IMP cyclohydrolase)
- PLCG1 (phospholipase C gamma 1)
- ACACA (acetyl-CoA carboxylase alpha)
- CRMP1 (collapsin response mediator protein 1)
- GJA1 (gap junction protein alpha 1)
- BRAF (B-Raf proto-oncogene, serine/threonine kinase)
- YES1 (YES proto-oncogene 1, Src family tyrosine kinase)
- PDCL (phosducin like)
- ITGB2 (integrin subunit beta 2)
- RPS6KB1 (ribosomal protein S6 kinase B1)
- PRKACA (protein kinase cAMP-activated catalytic subunit alpha)
- LCP1 (lymphocyte cytosolic protein 1)
- RBL1 (RB transcriptional corepressor like 1)
- LIMK1 (LIM domain kinase 1)
- LIG1 (DNA ligase 1)
- SREBF1 (sterol regulatory element binding transcription factor 1)
- ARHGEF2 (Rho/Rac guanine nucleotide exchange factor 2)
- CAMK2A (calcium/calmodulin dependent protein kinase II alpha)
- VIPAS39 (VPS33B interacting protein, apical-basolateral polarity regulator, spe-39 homolog)
- ARAP3 (ArfGAP with RhoGAP domain, ankyrin repeat and PH domain 3)
- MITF (melanocyte inducing transcription factor)
- CFL1 (cofilin 1)
- STRAP (serine/threonine kinase receptor associated protein)
- RB1 (RB transcriptional corepressor 1)
- VASP (vasodilator stimulated phosphoprotein)
- MAGEA11 (MAGE family member A11)
